Regulator: SIM2 (SIM bHLH transcription factor 2)
Species: Homo sapiens
Database: RegNetwork

Targets (4):
ARNT, PRKN, BCL2, CASP3
